Organism: Homo sapiens
Source: Enrichr library DSigDB
Set type: genes related to a drug: targets, kinase assay hits, perturbation signatures and literature links
Resource: http://tanlab.ucdenver.edu/DSigDB/DSigDBv1.0/

Genes (11):
NFE2L2, CYP2D6, EHMT2, PRL, CYP3A4, POMC, ALDH1A1, ESR1, CYP3A5, SLC22A2, HTR1A

Set: buspirone CTD 00005542
